# LBD2 (AT1G06280) (part 1 of 5)

Organism: Arabidopsis thaliana
Source: AGRIS AtRegNet

DAP-seq targets, PMID 27203113 (11617):
GLR1.1, AT4G09432, AGP9, AT2G17660, XBCP3, PSBO1, AT5G47390, AT1G77780, JASON, AT2G43280, PDE334, AT5G23035, AT3G56820, AT1G54200, AT4G10150, BRM, AT2G31790, AT4G11810, AT5G45410, RK1, AT1G61500, GGR, WAKL2, AT4G19370, AT2G31940,
AT2G22590, AT2G37110, AT2G37580, ARAD1, SPCH, VSR5, Iqd4, BOP1, AT4G30060, AT4G20970, AT1G30282, AT1G29200, AT4G34555, AT2G16520, ATA20, AAPT2, AT1G75260, ABCI18, HDG10, AT5G63010, AT1G78020, AT4G08190, LTI30, LAG13, AT1G16210,
AT2G27830, AT3G57020, AT5G12940, AT1G68185, AT5G49170, TTA1, AT5G58410, AT1G03150, UTR1, PIN1, STE14A, AT3G17780, PEX11D, PYR1, AT1G75590, AT5G49050, SPIK, AT1G16860, AT1G51790, AT3G12590, TKI1, AT3G61028, MCM8, AT4G17990, AT3G05755,
AT3G02710, AT5G23710, CPL2, AGY1, AT3G22440, AT1G01500, HSFA1E, AT3G55760, AT3G06620, AT5G05800, AT2G45040, AT1G28280, AT1G23070, AT2G20562, AT3G08920, AT2G42990, RBK2, RBE, AT3G66654, AT3G06990, RHS12, AT3G18360, AT3G17140, AT2G22620, MLO2,
MEI1, AT4G04120, EXPA12, AT4G14270, GulLO2, AFB3, AT3G05280, SEC1A, AUD1, AT1G75000, AT1G28570, SNX2a, TIC21, PERK5, AT3G27240, PAP28, ARO1, AT3G10912, AT4G14100, AT1G07970, AT2G01060, MBD8, SUB1, AT3G14380, MYB51,
AT3G24780, AT1G20270, GT72B1, AT3G06310, AT2G42650, AT5G46600, SHN1, SBP1, AT4G16790, AT2G21180, CGL1, AT2G44630, ATCSLA15, AT2G48090, AT1G78922, AT3G51390, AT3G48650, AT5G58930, AT5G49800, PREP2, AT2G34985, NEDD1, AT1G32780, AT3G16565, AT1G03370,
AT1G31790, CLC2, AT1G56520, CSD2, RTFL2, AT4G03570, AT3G14490, CBL2, MTO3, AT4G15650, AT2G40360, HL, AT3G16160, AT1G75370, CRK1, AT3G46240, AT3G46450, AT4G36000, AT2G33730, AT5G26600, AT1G27540, WRKY29, HB34, AT4G21170, CPK15,
COPT5, CRF1, AT4G27745, AT3G44060, PSD2, VAMP711, AT2G38646, AT5G37381, AT2G14110, PDLP8, AT4G04360, AT1G36950, AAC2, AT3G61560, THH1, AT1G05060, AT4G19880, AT3G14740, UBP18, SAG29, AT3G27210, AT2G17530, AT3G48115, AT1G53233, AT5G54090,
AT2G31150, CKB1, AT4G13170, AT3G01160, AT1G06170, UBP20, AT5G43020, OTP85, CTF2B, AT5G03560, AT1G47610, EMB3114, AT2G04300, AT1G47860, MPK9, AT2G38152, AT3G55960, PAH2, KAS III, AT3G15900, AT4G17085, AT1G28007, AT5G08430, 4CL5, TET9,
PECT1, AT4G15820, SSP4b, AT1G33670, AT4G36750, AT4G05070, CHX12, TET15, AT2G20110, AT1G11990, SPX4, AT3G62060, AT4G13505, QWRF2, AT3G57120, AT3G54500, AT5G51260, AT5G51130, AT2G17210, NCED4, U11/U12-31K, AT2G36220, LHCB6, AT1G80290, EMB3012,
AT3G43826, AGD6, MAPKKK15, AT1G20970, AT4G18250, AT5G02350, AT4G26370, AT3G21371, AT5G54130, AT1G02150, ACS4, AT3G51180, ACS11, PIN5, AT3G15180, AT1G63830, AT4G09500, AT4G01930, PRMT7, AT3G58960, AT1G74240, ENODL4, MEF20, AT5G46820, AT1G69020,
PIL5, AT5G03620, LBD13, AT1G74120, AT2G03510, AT5G01890, AT4G14145, AT1G45545, AT5G39020, AT4G16040, DFB, CRK4, AT3G52960, MGL, HUA1, AT5G04000, AT1G76600, AT2G21230, AT2G02650, PPCK2, AT1G65010, AT1G63100, ERF7, AT5G24430, AT1G74070,
CIPK7, SAH7, SPD1, AT2G10990, AT3G09160, AT3G21670, RABA2b, AT5G11930, RKF3, MOM, KUP5, AT5G27710, MPI7, CSN6A, AT2G39670, WRKY47, AT3G22810, AT3G25600, EIF3K, AT1G09300, AT3G47570, SIM, AT4G26460, AT5G06440, CAM3,
MAKR6, EMB2770, AT1G64500, AT5G03510, AT3G46650, AT4G14368, AT1G61480, AT5G62650, MTSSB, AT2G17610, AT2G22730, AT4G39820, AT2G38420, UNE11, AT1G28395, TPP2, AT2G01020, AT2G39160, RGLG2, AT1G49850, ENODL15, AT2G19060, NERD, AT4G20030, CSLD3,
OCT4, PERK7, AT1G59710, AT5G01670, AT3G18957, hemf2, AT2G41990, JP630, AT1G30945, AT5G45450, AT1G73885, AT1G66900, TLP7, AT4G30320, AT1G30730, AT3G24640, GH9B1, AT3G50120, AT1G04445, AT4G17840, AT1G72790, IAGLU, AT1G64065, AT4G29250, LBD40,
SRP3, AT2G19880, AT3G24700, AT4G36790, AT1G61930, AT1G63190, AT4G21720, AT1G21528, AT5G45220, LYK3, AT1G15490, AT3G28220, AT3G24070, AT5G08680, AT1G45160, AT1G63430, AT1G76955, GLR2.2, AT5G16453, AT1G78150, AT1G03270, NTMC2T5.2, PIN4, AT1G08280, NRAMP3,
AT4G38560, LUT2, OZF2, MRH1, AT4G12280, NTMC2T4, AT4G23740, AT1G78180, LARP1c, PERK4, AT3G04330, AT3G18880, AT5G16890, AT1G75140, AT3G01400, FTRA2, AT4G00114, CYP705A25, AT4G16680, AT2G28040, SEOa, FUT12, AT2G01610, SRF5, AT3G04550,
AT4G32270, AT2G17695, AT5G01650, AT4G12710, EIF2, AT1G58170, PETE1, CDPK2, AT5G13380, CHX23, ADF5, PPI1, FAO3, AT4G14342, HSI2, AT4G02720, SDHAF2, PFT1, AT4G09450, PUP2, AT2G23321, AT4G27654, AT1G66440, VPS35C, AT4G24790,
APG7, AT5G11230, AT1G09800, AT1G74545, ATAF2, AT3G59370, AT1G17270, ATB BETA, AT5G58340, AT3G54070, RPS14, PFI, AT2G45540, AT2G43540, AT3G11590, AT3G14830, CYP735A1, ERD14, AT1G24610, AT5G49350, LOI1, AT4G33870, AT1G02965, AT5G45715, PPOX,
CDC6, AT5G52620, AT5G49138, AT1G07220, AT3G05602, AT2G13116, RLP13, AT1G49015, CB5-D, AT5G43830, NS1, AT4G22190, AT3G06590, LBD14, OASC, AT1G77620, AT4G21300, HWS, AT4G00390, AT2G13542, AT2G07711, HB-3, NSH3, AT3G29153, AT2G34280,
CIPK9, AT1G49960, OFP18, GSTU11, PUB9, AT3G17710, AT1G17790, VMA10, SOS2, ASG8, AT1G43245, AT4G31460, PAA2, ATB2, VAMP712, AT3G07460, PEN2, AT2G04570, HA4, AT5G63680, DGR2, AT1G80540, AT5G51920, HKL3, NF-YB13,
CLV2, AT2G36485, SUC5, AT5G50230, SKIP1, AT3G21620, NAC089, AT4G12060, APS1, AT1G34418, AT5G17630, UBP16, RPS17, AT1G47380, AT3G03680, AT1G61060, AT2G20270, AT5G58390, GBF1, AT2G44255, AT3G09980, PHB3, AT1G19140, SC35, PGPS2,
AT2G29910, TCP2, FLA15, AT1G47370, SGP2, TET7, QWRF8, AT2G36300, AT3G12870, AT2G38480, ABCG6, AT1G68960, AT1G29195, AT5G61710, AT2G22650, AT5G05670, TI1, AT1G30680, ATCHX7, AT4G14000, AT2G26380, AT2G30100, AT3G49220, MEKK1, CYP79C1,
AT5G05750, AT1G09625, RCI3, AT3G61810, AT4G22505, PHYD, PSF2, AT4G31280, UGT84B1, AT4G22770, AT1G25530, AT1G54440, AT3G52860, AT3G21300, POL, AT1G75800, AT1G61350, AT2G27930, IMS2, MT1A, ACA10, AT2G20560, AT3G42148, AT5G39473, AT3G06868,
AT5G53480, AT2G23755, AT2G23300, EMB2016, AT5G05190, AT3G02220, AT1G12160, AT3G15640, LSD1, AT3G50610, AT4G37880, AT4G38090, AT5G46650, AT4G30350, CAS1, VSR6, AT2G41178, AT3G13965, PnsB5, KING1, JMJ18, AT5G33399, AT3G36659, BT2, RHA3B,
scpl48, AT1G52140, AT5G38820, AT4G34560, AT2G05920, AST91, AT3G24850, AT1G79210, AT1G80450, SDC, AT5G14980, ADT6, AT5G67411, EMB2753, AT1G73130, AT1G22580, CYCA3;4, GolS2, RH8, CSLD6, AT3G50190, AT3G24120, AT5G02990, MUG3, AT1G47495,
RS31a, AT3G56280, AT1G25370, NRPB4, AT1G29640, TEL1, AT5G06490, AT3G52350, NPL41, AT1G27050, AT5G23680, AT4G38545, CYCD5;1, AT1G26800, TPLATE, AT1G54320, AT1G45230, AT1G43810, AT3G10930, AT2G21930, NRT1:2, AT1G01540, AT1G64760, AT2G41160, AT3G55540,
PTAC9, SUC6, AT2G42950, AT5G26830, VHA-A1, AT5MAT, STIPL1, AT5G64680, AT2G41950, AT1G78140, scpl46, AT5G54920, AT1G23710, AT1G14480, JRG21, MES1, PUB18, ABCG16, AT4G16267, AT3G61920, AT2G33847, AT4G22320, PBD2, AT1G67000, AT1G77940,
AT1G52110, AT1G56670, POLD3, AT1G03960, ROPGEF9, AT5G61670, AT5G48570, LARP6a, AT5G25570, CYP706A3, AT5G08670, CSY5, WAKL5, RAB18, AT4G03610, AT2G39260, AT1G67035, ATPMEPCRC, ABCG31, NAC088, AT3G59740, AT2G27280, AT2G37840, CXE20, PSAH-1,
AT2G21640, GATA9, AT5G43066, AT1G18265, AT5G13520, HSD5, CRK26, AIL7, YCF37, AT4G13180, AT2G30115, AT1G27890, IRX9, AT1G55690, AT3G03280, H2AXA, AT3G52527, AT4G24550, NACA2, AT1G26650, RPN1B, AT2G25190, AT4G14480, AT5G21280, AT5G40880,
emb1974, GAPC1, PRP4, AT1G17130, AT1G19480, PRMT6, AT-HSFA5, AT4G14815, PIP2;4, AT1G23880, AT5G60610, AT5G09445, AT5G27850, P5CR, YUC3, CLT2, AT4G31248, AT5G45650, AT1G69070, UMAMIT4, AT1G24130, AT4G08895, GF14 PHI, AT1G33750, AT5G25990,
AT3G29635, RABA5E, AT1G76810, LCR29, AT2G33000, JAL22, AT1G31540, MSP2, AT4G15020, AT5G01445, ABCG8, AT2G39710, AT4G30690, GATA19, AT5G54100, DPBF2, AT5G21110, AT3G50880, TCH2, AT5G66330, AT4G12290, PCK2, AT2G26440, OZS1, AT5G04310,
AT2G33255, AT1G73210, EXO70B2, AT3G41979, AT3G58580, LINC4, TES, AT4G03820, TPS10, AT4G38690, AT3G46400, ATM, EMB2217, AT4G16180, AT1G15890, ILR1, AT3G43180, AT1G45211, AT1G16260, CNX5, AT3G62960, AT1G19230, scpl37, AT5G37200, KOM,
SDP1-LIKE, IRX14-L, AT3G41761, AT1G49490, AT3G11385, KAPP, CLASP, AT4G11940, PHR1, AT4G10950, GL2, AT5G16100, GH9B12, RBP47C, AT5G50040, ARLA1A, AT4G16141, AT3G08740, AT1G62305, AT1G16500, AT2G39210, CYP705A1, NSP4, COPT3, AT2G19090,
AT5G08415, NPSN11, AT5G60820, AT3G28880, BZIP25, AT1G73875, PLDDELTA, TET12, AT4G13200, AT1G06270, CYP51G2, FLA10, AT1G80470, AT3G47630, AT3G51990, AT4G37820, NPY3, MAT3, MIRO2, AT5G12110, MUM4, MYB305, AT3G30835, ECP63, AT4G13265,
UGT73B2, MIPS2, AT2G36261, ACS12, PUP16, ARC5, AT1G18900, AT3G46345, AT1G74140, SD1-13, UMAMIT1, AT4G22720, AT1G55265, AT4G11100, RING, AT5G62240, AT5G64790, AT1G11125, AT5G03460, AT4G33440, AT2G38550, CYP76C2, CYP94B2, ANL2, AT5G38290,
AT3G47800, SAP130b, AT2G29010, AT5G50020, AT3G48980, AT2G06045, BCP1, AT1G05970, AT5G15400, AT5G26110, AT4G10200, AT1G70600, AT3G55430, AT4G38540, AT4G09745, AT4G11290, AT1G54575, NPQ4, AT5G46770, MSL5, AT1G54870, AT5G65990, HTA13, AT5G45700, AT1G19900,
AT2G02620, CJD1, AT5G22180, AT2G41231, LTP, ACR7, AAE2, AT5G22080, COX10, MIR167d, AT3G03590, AT3G60200, AT4G00990, AT3G01380, AT3G27360, AT2G16200, AT2G24285, AT1G71210, AT1G09995, AT5G41400, CYP83B1, RAP74, AT3G62400, EXPA7, PERK8,
AT1G14040, CKX4, AT1G73325, CIPK20, AT3G24450, CRK31, AT1G73480, AT3G24690, AT1G01300, MYBC1, AT2G24945, RPK2, AT3G15800, AGL48, AT4G14819, AT4G16800, AT1G66855, AT1G01910, AT5G14680, GRXS13, DIN4, AT5G46000, AT2G40290, AT3G03580, AT3G45700,
AT4G39952, AT4G32175, AT1G47980, AT5G12050, HUA2, AT4G11380, HCF153, AT3G17712, AT5G56980, AT4G32100, AT2G24560, EMB2766, AT5G35735, AT3G45220, RABA5d, AT4G33100, AT1G72180, RABA3, AT5G47420, AT4G20320, AT2G30550, AT1G33420, AT4G33760, AT1G77790, PDE338,
AT3G51980, AT1G13750, RBL10, TRM23, MC4, AT1G10110, AT1G74458, TRM15, CYP71A14, MTP11, AT3G15356, AT5G59613, AT1G57613, AT1G65483, AT1G31090, MCM5, PBRP, OTP81, AT5G34871, AT5G05070, AT1G73340, AT1G22960, AT4G24880, AT2G06000, MTHFR2,
AT1G52810, RBCS1A, AT1G33480, OFP5, WRNEXO, AT5G06580, VAMP724, BAT5, AT1G73770, AT2G44430, NIMIN1, AT5G55840, GPAT6, AT3G26550, AT1G02550, AT2G02700, AT1G18610, AT2G31390, MGT6, AT1G11110, AT5G18320, AT4G22360, APX1, AT2G44240, AT1G03515,
SAP5, HHP1, AT3G18450, KCO2, AT4G34880, DIC2, AT2G40120, AT2G38520, AT4G36180, AT5G19480, AT4G28080, PRR1, AT2G37400, AT5G25790, AT2G43850, AT4G36140, AT5G06043, AT1G09880, AT5G09580, AT4G20080, AT1G23037, VLN2, AT4G17360, HXK1, AT5G51380,
AT3G52060, AT4G31510, MYB65, 4CL3, AT1G66930, AT5G51740, AT5G62840, AT2G03410, AT1G44125, AT5G27925, Y14, AT3G13670, TOC159, OTP86, AT1G09010, AT5G37620, AT2G26520, EYE, AT3G48950, LPPepsilon1, AT1G14780, PLA-I{gamma}1, CIPK4, AT3G13180, GR1,
AT1G15900, GDH2, LYK2, SRF4, AT1G24110, AT5G46877, ISU1, AT5G44950, AT1G47405, AT5G14970, AT4G33945, ATE2, GCR1, AT1G10810, AT3G23970, RCA, PLL3, AT1G74680, AT5G40100, AT4G25320, AT3G11180, AT3G22570, OPT7, AT1G05805, PR5K,
AT5G64830, AT2G04850, AT3G61410, PRA1.B5, AT1G51550, HAF2, AT3G09450, AT2G23880, YLS5, GRF5, CLT1, CPSF30, NGA4, AT1G35770, AT2G16835, CMPG2, MEE14, AVA-P4, iPGAM2, SULTR4;1, AT1G49570, PLPB, AT5G35100, AT1G66620, WES1,
AT5G41612, AT3G56330, AT1G07400, AT4G23120, AT4G10700, AT4G37420, AT5G37690, AT5G17500, AT1G74010, AT5G34780, AT1G69526, AT5G11880, AT4G31890, AT4G29000, EMB3123, AT5G17110, PPD6, AT1G49290, AT4G17180, AT5G52990, AT1G34419, AT3G21360, AT2G14290, cwINV4, TBL35,
J11, ICK6, AT1G28540, GUN4, SK14, AT2G38010, PGR5, PIRL4, AT4G29870, AT5G52410, RALFL5, DHS, ATKRS-1, AT1G53060, AT3G61720, MYB31, AT2G21340, AT4G19730, PDF2, AT3G26782, AT4G14260, AT4G19500, AT5G01760, AT1G64600, AT3G19440,
CFIM-25, AT3G28705, AT2G22080, UMAMIT15, ADT5, AT5G62420, EDL1, AT4G16450, AT2G19755, RALFL25, AT1G63850, AT1G51040, CPI1, AT2G16900, AT5G65120, RBL1, AT1G78030, AT1G44890, AT4G03340, PIL1, AT3G14205, MKK5, AT3G59830, CNGC16, AT4G14301,
AT4G01600, AT3G22490, AT5G25930, AT3G29040, AT3G27640, AT5G24230, AT5G25100, OLEO1, DUR3, AT3G58700, RHD2, KEU, AT4G38710, AT1G35465, AT5G32470, PSRP3/2, AT3G12502, AAE17, AT2G23020, AT1G11390, AT5G54370, AT1G10410, ERD6, AT5G54148, AT5G48290,
sks13, AT4G15840, AT5G47430, ATSPO11-1, AT3G02060, EMB2219, NCED3, CSLA10, PSBQ-2, TLP1, AT2G46200, AT1G62520, AT1G19600, AT1G30630, TBL9, EMB2730, AT3G15909, SULTR2;1, AT2G31902, FUS6, AT5G40470, TPST, AT2G16750, MSL6, AT1G69110,
AT1G53630, AT5G16280, AT1G53815, AT5G64780, AT4G19870, AT5G18210, AT2G35658, UREF, AT1G67750, NLP1, SMO1-1, FTA, AT5G23850, ILR2, ATCAD4, MSS1, AT4G24805, AT1G31730, AT5G58840, TPR3, AT1G32090, AT4G19770, AT5G66310, AT5G20860, TSO2,
AT1G16825, AT5G43640, BPC3, AT3G03855, AT2G04740, AT4G11300, RLP1, AT1G72530, AT2G32340, AIR12, FBH2, RLP2, KCS4, AT4G30410, AT2G34160, AT5G52430, AT3G48240, AT5G19290, AT3G06340, FCA, AT4G39420, HCAR, CPNIFS, AT4G24830, scpl40,
AT5G56690, FRA8, HB23, AT1G07520, AT3G03180, MEF8S, NF-YC13, AUG4, ARCK1, IQD6, PYL6, AT1G75640, AT1G58420, AT2G24250, CYP86A7, AT1G26200, DFL1, AT5G06330, AT1G49580, AT5G23100, AT1G01115, ALY3, AT5G22860, AT5G16330, GDPD2,
IMK2, AT5G41950, AT4G30250, NAC019, EIF4E, AT4G23000, BPC5, CAF1, AT4G36530, AT3G03140, WOX12, SMAP2, AT1G30760, UMAMIT17, EXO70D2, ARFB1C, WRKY61, AT4G00695, BEH1, AOR, AT5G13560, ETO1, ATCHX5, ZFP8, AT3G22072,
AT5G51030, AT4G23820, AT5G52010, OS9, PUM9, AT5G10910, UCNL, MGT4, AT3G04830, HSFB2A, AT5G23250, AT1G61740, EDA25, PLDALPHA1, AT4G26950, CAF2, CBF2, AT5G01990, VFB2, FNR1, AT1G30050, AT5G66560, AT3G06433, AT5G60530, AT4G23330,
AT3G59880, AT5G54480, AT3G54130, COL9, AT1G19500, ACA8, AT3G24030, EMB3135, CYP81F3, AT1G10900, AT2G38690, AT2G13980, AT4G15165, CYP89A2, AT4G32272, GolS1, RER1B, AT4G10955, PBC2, AT4G19900, AT5G61170, AT1G21722, AT3G02700, EXO70C1, MEE51,
AT3G42660, APC6, CHR11, IBM1, AT2G47680, AT5G56350, HTA12, HIR2, NPX1, AT1G32920, EMB2777, AT1G15800, AT3G15110, AT3G11390, CYP71B11, AT5G44360, AT1G67020, AT2G30560, AT2G46495, AT3G19200, AT5G55970, ABCB26, AT1G62095, AT1G10180, AT4G38215,
AT3G44280, AT4G38890, AT5G08440, FAF2, AT3G48440, SDG37, AKR2, AT1G16840, BAG2, AT3G52470, AT4G32910, AT5G04810, LCR67, KCR2, CAX7, Tic22-IV, AT1G70420, AT5G06050, ARP1, AT2G37530, AT3G29075, ERD1, SPL7, RBK1, APG2,
GLR1.3, AT3G62140, AT5G51560, AT5G37930, GTE2, AT3G45380, AT5G10920, GSL1, RALFL34, AT1G32460, AT3G50685, NRT2.7, AT1G61880, MYB108, AT5G44690, AT2G16630, E13L3, AT1G51160, AT3G59390, AT1G22480, AT2G02770, AT4G34760, AT5G54760, AT4G28100, AT4G21926,
RECQI1, MYB24, AT2G36560, AT4G26400, ACOS5, AT5G23460, AT4G00870, AT4G13000, AT5G60580, IPT3, AT2G27080, AT5G40150, GLY2, GAMMA CAL1, PDLP4, LBD21, RBOH F, PHR2, SIG4, AT4G22650, AT3G09540, AT1G09250, XIC, AT1G50630, AT3G14220,
AT3G57540, PCME, AT5G58370, AT3G10350, DOF4.7, AT3G61340, AT3G13990, CHX19, AT1G53600, AT1G78230, MOB1-like, AT5G65550, AT3G07210, AT5G17590, CHLM, ORP1D, AT2G21290, AT2G13420, GAE1, AT1G80040, AT5G03390, LDL1, AT5G55830, CSN5A, AT4G17260,
XEG113, RL3, ATL15, ZIP8, AT1G30921, AT4G10390, STP12, PTAC5, AT3G57820, AT1G65710, emb1067, AT1G20750, RALFL6, AT1G71350, AT5G58750, sks4, LECRKA4.2, STE1, HTH, AT5G08580, AT4G35655, AGO3, GH9A3, AT3G03320, AT5G39330,
AT2G41890, AT3G27320, NF-YA2, AT5G53487, AT3G54150, XXT3, AT3G63320, AT3G44380, AT5G24735, RWA3, AT1G73970, AT2G01900, AT2G48130, ISI1, AT1G73740, UBC11, AT1G16830, NRPD1B, AT1G77660, AT1G11700, AT1G48960, AT5G52540, AT3G54080, AT5G38840, AT4G36945,
TOP3A, BZIP17, AT2G14878, PES2, AT5G49700, XRN3, HDA05, AT5G61680, NHD1, AT4G03965, AT1G25570, AT4G36268, AT3G15120, AT4G02540, RHC2A, UBC19, AFP1, AT1G49200, LCR46, AT3G60780, AT3G55080, AT5G05130, AT4G29270, AT5G47400, MPK1,
AT1G06135, AT1G16740, SETH6, AT3G62240, AT5G49140, AT1G11540, IRX1, IGMT4, AT5G41650, AT4G31010, MYB0, BSK6, RE2, AT5G03230, NAC005, AT3G51135, AT1G11380, PTAC15, EDA6, PDX1.2, AT3G30834, MAPKKK16, PEX11A, AT4G35160, GUN1,
SK18, IKU2, AT2G27160, KCS20, CRK20, AT3G09320, AT3G19780, AT5G60710, GH9A1, PAL1, AT5G62060, COPT6, AT1G30180, AT4G18940, AT5G38540, STP4, AT1G67160, AT3G01520, AT1G11920, AT2G31560, APR3, AT5G42720, CYP71B6, IDD11, AT1G55000,
VOZ2, LHCA4, AT1G10770, RABB1a, AT2G45685, OMR1, AT2G34590, AT3G16180, PTAC13, AT3G16200, AT3G61571, AT1G22882, AT2G16660, ATRER1C1, AT4G39560, DIC3, XTH33, AT4G25070, AT1G19290, CB5-A, AT2G24030, AT2G41650, AT1G64820, AT3G19080, AT1G04660,
REM1, AT5G09720, AT5G37710, AT1G27490, AT2G38255, AT1G78720, SAC8, AT5G08420, GDPD4, HMGS, NUDT21, AT3G51057, AT3G32050, AT3G14760, AT1G55700, AT5G64870, AT1G55805, AT3G03550, AT2G34820, AT5G10850, AT1G04778, AT2G43030, UMAMIT11, LSM6B, AT3G60260,
AT2G42510, AT5G15254, AT1G14670, AT3G12900, MVP1, AT5G25450, AT4G02420, AT2G44530, REV3, AT3G29340, AT3G59650, AT4G13245, AT2G33510, AT5G04860, AT4G32920, AT1G30350, AT4G15755, AT3G06210, AT1G06440, CUC2, AT3G06019, AR401, LHT1, AT5G47000, AT1G14200,
AT3G63390, AT2G35540, AT1G78930, AT5G53050, GLR2.8, DET2, HSFA7A, AT3G17120, PXY, NAC075, AT3G11745, AT3G04470, CYP94C1, AT5G10990, AT1G59550, CYN, AT4G38380, AT3G50860, BLH2, MEF8, AT2G24550, EME1B, AT5G04235, AT2G01023, IAA30,
ENODL9, AT5G18540, AT4G35850, AT3G05746, UGT71B8, AT4G02120, ROPGEF2, KASI, SCRL17, NHL12, AT5G19700, ECT11, AT5G17700, AT1G01490, CKA2, FBA8, AT3G01516, AT5G10650, AT2G19790, ECA4, ECA3, SNF7.1, DRH1, COX6B, AT2G43270,
ABCG35, AT3G59910, AT3G18670, AT1G78810, AT1G67865, AT4G05087, NRT2.3, AT1G14060, APX3, MKK2, AT2G32360, AT4G34540, AT3G26990, MIR396b, RD22, CYP715A1, AT1G09160, AT5G50940, AT4G33060, AT5G24600, WSIP2, CDC48, WIP3, YAB5, AT1G03830,
SADHU1-1, AT5G19090, YUC8, GRF1, OEP80, AT4G14500, AT2G14080, AT3G58200, AT5G27160, LPA2, MIR398c, AT2G27310, AT5G18800, AT1G71866, NMT2, AT3G18170, CRK16, AT1G49870, AT4G12432, AT4G17690, AT4G01170, BBX17, AT1G22860, AT1G33612, UGT74B1,
AT3G57470, AT3G06470, AT5G65660, FLA14, AT5G56570, AT2G44260, WNK10, JAR1, AT5G51080, AT1G14730, UBQ14, EBP, LIS, AT3G54000, NPH3, AT5G66840, ACA2, AT5G51440, DREB19, ERD10, GLIP5, AT1G27880, AT4G31351, ACA1, AT3G57200,
AT2G43795, AT4G21260, PAP3, DES1, AT1G18440, AT3G10320, PRP39-2, AT5G25530, AT1G70581, TRO, AT1G21090, AT5G55210, AT5G60070, WPP1, MMH-1, MSH7, AT1G67590, PUB19, WRKY18, LAC11, DMS11, AT5G65685, AT4G21366, AT4G10130, ABCG39,
AT4G30370, HOG1, AT1G76360, AT5G23930, AT2G25510, CWINV5, AT1G10650, AT1G67365, AT3G46810, AT5G40570, AT5G09890, AT4G36580, AT1G48390, AT5G02890, GSA2, CIP8, AT1G75400, AT2G30530, AT2G23120, AT2G46300, AT2G43590, AT4G02300, D2HGDH, BCE2, CSY1,
iqd17, c-NAD-MDH1, AT2G18770, PUB22, ZIP3, FUT3, AT2G27285, Cand7, NF-YC10, AT3G19950, AT2G31141, AT1G20060, THE1, AT4G28800, TDT, AT2G32820, SEC10, ZIP11, AT5G42440, AT1G60410, FLK, AT3G14060, AT4G15720, CYP71B27, AT3G09670,
HA5, WOX4, AT5G67170, AT2G46493, AT4G19180, AT5G19950, sks18, AT1G73490, AT1G72140, AT1G58090, AT5G42570, ZFP10, AT1G34630, AT1G77090, AT3G09570, AT3G20790, UCP5, ELM1, BPC2, AT5G19050, PSRP6, PMI1, AT3G19460, AT4G26542, LHCA1,
LPA66, RLP38, DGAT3, ARF16, AT3G46210, AT5G65130, AT5G45790, PDIL1-3, AT5G11970, CRK5, LOH1, AT4G24090, UCC3, AT4G01700, AT5G43725, AT3G28590, AT4G28670, HSP81-2, AT3G01513, PRA1.G2, ERF3, AT5G35450, AT1G03935, AT5G47890, SPA2,
ROH1, SERAT1;1, AT1G77030, AT1G19170, AT1G15090, AT5G18130, AT4G31350, TOM1, AT4G25433, LSH1, CPD, AT5G38396, AT3G45450, AT3G24830, AT1G04800, AT3G22430, AT2G47440, AT4G29260, RSZ21, AT1G80245, HSP17.4, AT1G03640, FACE2, AT3G18570, AT3G61260,
GulLO5, U1-70K, AT3G15604, AT1G58007, AT3G29060, GLR2.9, G4, MYB120, AT5G63100, PUB12, AT2G26450, AT2G44120, RIC7, AT1G08710, GDU2, FZR2, AT1G03040, AT3G45580, GALS2, CYP84A4, AT1G53100, AT2G28050, AT2G44250, AT4G02110, AT4G15450,
emb1187, AT2G31670, HB30, MAPKKK14, NTMC2T5.1, AT5G19850, AT3G48380, AT4G24590, AT3G30245, AT1G25510, AT1G73620, AT5G40410, AT5G53680, AT2G20620, AT5G11600, AT5G43150, TOPP7, BARD1, AT2G04280, ZF14, AT4G27020, AT4G00910, AT3G60540, AT3G55020, AT1G20570,
AT4G13690, AT5G02930, AT5G61290, FRUCT5, HCF173, ChlAKR, ENP, AT1G54730, ACBP1, AT1G60370, AT1G64330, GMD1, AT1G03140, QWRF9, AT5G50830, UGT73B1, AT2G24950, EMB1793, AT5G36002, AT5G14850, GH9B16, GT2, AT1G69280, AT1G14315, AT1G42430,
LAC17, AT1G45010, AT4G24700, HA9, APS4, AT1G70620, LETM1, AT1G65110, GLP10, NUC, PnsB1, AT4G27390, AT1G02020, AT5G64880, AT3G04310, AT1G76640, LCR5, BSK11, FRS3, CPK14, AT1G52120, AT4G23040, ABCG23, EDS5, AT4G15960,
AT1G09410, AT2G44660, AT3G55710, AT4G10080, AT5G17380, CSLA11, PIN3, AGP1, AT3G13130, AT2G43140, AT1G06090, AT1G44382, AT1G80020, FAB1A, AT1G55604, MYB12, AT1G23170, HA2, PAP2, AT2G43375, AT5G52940, PHIP1, AT3G20270, UGT88A1, CYP716A1,
RIC10, AT1G19970, AT5G09380, TOPII, HB-1, TRP1, AT1G04457, PP5.2, AT5G09800, AT5G19720, AT2G41710, SPS2, KNAT3, AT5G25920, AT2G43150, AT1G08400, SDG14, AT1G21780, AGL39, AT3G22970, NdhT, AT3G54100, AT4G11550, AT1G07473, PIRL2,
STL2P, AT3G30839, PHP, AT5G14160, EMB2107, CPN20, RDUF2, DABB1, AT5G56380, PP2-B15, AT2G45340, NHX1, KNAT7, AT1G44050, AT1G68360, AT4G03220, AT5G60010, LCR43, AT4G34630, AT4G27595, AT4G22214, EX1, MES19, AT1G09150, AT1G12411,
AT3G50835, AT5G52552, AT1G18530, CYP86A2, AT4G27585, AT5G47050, AT3G27770, GPT2, AT1G34110, AT3G51620, AT3G53430, VFB3, DRB2, SOBIR1, AT2G11135, AT1G07210, AT1G71940, WRKY6, STRS2, ATCHX13, BG3, AT1G49520, AT4G10925, AT3G46750, AT1G64650,
AT5G51950, SPT, AT5G64342, MAX2, ZW18, AT3G23930, PRORP1, AT2G37520, AT1G27285, AT1G19240, AT5G60250, CRH1, AT1G59910, AT3G53390, AT4G14620, AT1G72250, AT2G24410, AT5G39861, CIPK18, AT4G30600, AT1G06620, AT3G07190, AAC1, FER, NF-YB12,
CHB3, AT5G59990, AT5G08310, AT5G63690, HAC2, AT3G44620, CuAO1, SAG18, AT4G30760, AGL77, AT5G55530, AT4G02180, AT3G62620, YAO, CHR1, UGT75B2, TAF2, AT2G40130, AT5G50370, AT1G70209, AT4G03540, HMA4, ABCB9, AT2G23210, RAD54,
AGP7, GLR2.6, AT1G60480, RABH1e, PRK3, AT5G66150, AT5G64685, AT3G15810, AT2G40640, AT5G67090, TFIIB, AT3G51700, AT5G35805, AT5G23480, AT4G15545, AT1G50740, AT2G45820, HEMB1, JAZ4, VSR2, TPR2, AT3G08630, KCS2, AT1G50970, DAYSLEEPER,
AT1G55160, MYB43, CAMBP25, ABA3, HAT2, EXO70B1, AT4G02340, HSP60-2, PAP5, BTI2, AT2G07155, TIM50, NRPB1, AT3G13140, AT5G52740, PHB2, AT1G30640, AT5G47790, ABC1, PAO1, AT3G23300, ATGP4, AT2G15910, AT3G56360, AT1G75090
